# mir-3622

Organism: Homo sapiens
Source: miEAA, miRBase Family precursor

microRNAs (2):
hsa-mir-3622a, hsa-mir-3622b
